Transcription factor: TEAD3 (TEA domain transcription factor 3)
Species: Homo sapiens
Database: ChEA3 tissue library, retina
Content: genes co-expressed with the factor in samples of this tissue

Co-expressed genes (299):
STARD5, ZYX, TGFB1I1, ILK, NEXN, RHBDF1, PDLIM7, SRF, TLN1, EHD2, FHL3, CNN2, ACTN1, SH3BP4, TPM2, RRBP1, CAVIN1, TAX1BP3, VCL, TPM4, MYL9, CSPG4, TMEM256-PLSCR3, SEC24D, FAM114A1,
CAPN2, QSOX1, MSRB3, ZNF703, GAS6, MXRA8, CREB3L2, EMP3, RSU1, WDR1, BAG3, UCN2, RRAS, ZDHHC7, PARVA, FLNA, RP11-686D22.3, TOR4A, UBE2J2, MYL12A, ARSJ, LAMP1, ADAM9, STEAP3, IKBKE,
PLIN3, CREB3L1, MRC2, MYOF, TRAM2, CHPF2, ARF4, CLIC4, ARHGEF10, SPOCD1, MSN, GBP1, ANO10, RP11-686D22.7, TAGLN2, SOCS1, ARHGDIA, SRPX, PDCD1LG2, VASP, ETHE1, TAF13, DAB2, HSPB1, RHOA,
DEGS1, TNFRSF10D, RAB43, POFUT2, ARPC2, CALU, ACO1, BAX, LRRC8E, CTXN1, MAPKAPK2, DCBLD1, ITGA5, GALNT2, C11orf24, ULBP2, ITGB1, ITGB5, DOK1, MMP14, ACTB, PHLDA2, MAP3K6, SZRD1, LGALS1,
ACTR2, LAMC1, PLCB3, TAGLN, SPEG, GPX8, SRPX2, GBP3, COTL1, RNPEP, SYDE1, FLOT1, S100A16, LMNA, ISG15, TRIM8, ACTN4, CD151, LTBP4, CCDC71L, ELK3, AXL, EDEM1, SEC61A1, NACC1,
G6PD, CCN1, RAI14, CAP1, LMO7, UGDH, RAVER1, GLIPR2, STK17B, KDELR2, HDAC7, SIPA1, NIBAN2, SH3RF1, CALHM2, ARPC4, GNA12, PALLD, CERCAM, LAMB1, C12orf75, DLC1, PXDN, TICAM1, ANXA5,
MAP2K3, ATP10A, CSF1, ITGA3, KLHL5, TNFRSF1A, EVA1B, ACTR3, ECM1, LRP10, CSRP1, PCYT1A, DAPK3, CCDC102A, MBOAT7, CTTN, TUBB6, KIF1C, CD99, RAB13, GNB2, LOXL2, SPATC1L, SF3B4, AC093616.4,
OLFML2A, MYADM, PPP1R18, FRMD6, PALM2AKAP2, TWSG1, DSTN, SERPINH1, RARG, GNAI2, WNT5B, B3GNT9, TWIST1, NR0B1, FHL2, ANXA2, CKLF-CMTM1, TSLIG3A, SPSB1, VEGFC, IGFBP7, MVP, ZCCHC24, REEP3, MYLK,
FHOD1, SYPL1, HIC1, GJD3, SLC29A1, CHST3, MGAT4B, TPM1, MAP7D1, TRBV12-4, SLC16A13, ANTXR2, CDK11B, GNA11, ANXA11, SIX4, ADAT3, NHSL3, CLMP, FOXC2, SYNC, AC108463.2, PABPC4, RAB34, CBLN3,
MARVELD1, GLIPR1, ARF6, SORBS3, CDK2AP1, CANT1, LIMS1, PDLIM1, ALDH1B1, CAPZB, SHKBP1, EIF2AK4, SURF4, PPP1R9B, DLG1, FAS, RUNX2, SKI, ICAM3, MEGF6, PLOD3, CSK, HEXIM1, MYDGF, GGN,
SLC25A43, BRI3, SH3BP1, SEC13, FZD2, REXO2, SFRP1, GPR176, LZTS2, SH3GL1, MMP2, ABC13-48559800H2.1, TSTD3P, DYSF, RAB11FIP5, STX4, PFN1, GLIS1, ATP8B2, PTGER4, PPARD, EXT1, TP53, FAM120A, SLC26A6,
NAT1, RRS1, EHD1, VAMP5, STC2, FAM20C, CKAP4, FAH, ATP8B1, LRRC42, MTX1LP, GTF2E2, DGKQ, TMEM43, FN1, DRAP1, CBR3, KDELR3, PLS3, FKBP9, SLC10A3, LIMS2, COL12A1, TWIST2
